Organism: Homo sapiens
Source: Enrichr library Rare Diseases GeneRIF Gene Lists
Set type: genes associated with a disease
Resource: https://www.ncbi.nlm.nih.gov/gene/about-generif

Genes (11):
- IL6 (interleukin 6)
- CHI3L1 (chitinase 3 like 1)
- RAB11A (RAB11A, member RAS oncogene family)
- PRNP (prion protein (Kanno blood group))
- MAP2 (microtubule associated protein 2)
- SLC1A3 (solute carrier family 1 member 3)
- IL10RA (interleukin 10 receptor subunit alpha)
- GDI1 (GDP dissociation inhibitor 1)
- BAX (BCL2 associated X, apoptosis regulator)
- MAPT (microtubule associated protein tau)
- CSF3R (colony stimulating factor 3 receptor)

Set: Fatal familial insomnia
